NFIA (nuclear factor I A)
Homo sapiens, ChEA3 tissue library, circulatory

Content: genes co-expressed with the factor in samples of this tissue

Co-expressed genes (300):
SPTLC3, SPATA6, SOX5, ATP9B, FSIP2, MIPOL1, TMEM212, DIP2C-AS1, FAM228B, CCDC169, FBXO15, KPNA5, FRK, ZDHHC15, KIAA1328, ASTN2, TMEM182, RP11-749H20.3, INTU, RP11-47I22.4, OPHN1, ZBTB20, FAM241A, SCN7A, RP11-536C10.3,
ADAMTSL3, ABCA10, KCNV1, NOPCHAP1, LCLAT1, ATP10B, NHLRC2, CYP46A1, ABO, RPAP2, NLGN4X, HTN1, WDPCP, ABCC9, POTEC, ORC4, JAM2, AP002962.1, NRXN1, TBC1D8B, CCDC122, NEDD4, GUCY1A2, POU5F2, HTN3,
CHL1, CLN5, ZSCAN30, FCRL5, SFT2D2, NAALAD2, PLP1, TPRXL, ZNF471, ATP1A2, CYSLTR1, BLOC1S6, GAS7, EBF1, PXDNL, SHISA9, SOX6, TMEM45A, ARID1B, POU2F1, ZNF480, MTRFR, ZNF680, IQCF3, ATP5F1AP10,
NXNL2, ZNF280D, CYP4F11, AC004004.2, EFHC1, NUDT16L2P, RP3-415N12.1, SZT2, ENPEP, MGAT4C, RP11-526A4.1, TRAPPC3L, TLCD4, FGF13, SPP2, TAC4, ZNF37A, EIF4E3, PCDHA4, RPS4XP5, MORC4, XRCC2, NTRK2, CFAP69, ZC3H11D,
ASB3, B3GAT1, TEX35, RP11-358D17.1, SRD5A1, RP11-301A5.2, RCOR3, FTO, ANKLE1, COL28A1, ADAM32, SSBP2, ZNF708, CD180, DDHD1, GATM, SPATA6L, PPM1L, PGBD2, QKI, SCART1, SORCS1, TRMT9B, GRIA1, ZBTB44,
PEG3, ALG10B, ZNF529, COL6A6, EPPIN, TPH2, EFCAB3, CNTNAP2, MTND4P32, HLF, EFCAB6, KLF8, CCDC171, EYS, RP5-1021I20.4, NFIB, NFAT5, UBN2, ASB4, BMS1P1, C7, PIAS1, PURA, TMC2, SPARCL1,
RGMA, IL5, ZNF678, IGSF10, A2M, EPB41L4A, HEYL, ZNF445, DCLK1, XKR4, STK3, FOXN3, ZNF91, CBFA2T3, CCDC144A, PRDM5, MUC20, PPM1A, CD302, INO80D, KCNT2, NDUFAF4P4, ACSM2A, PROX1, ABI2,
SYCP1, GNAL, MTATP6P22, ZNF264, OMG, L2HGDH, LECT2, ZNF154, THBS4, RLIMP1, PGM5, RGS6, ZNF506, SPRY1, SCN4B, MYOM3, HIPK3, AVPR1A, USF3, ZNF75BP, SEMA6A, MTND5P26, GALR1, CYB5R5, AGO3,
LRRTM2, SYT15, KANSL1L, ADGRL3, RDH16, APOL6, TMEM106B, ACSS3, PARP15, ODF2L, VASH2, PLEKHA5, ATP1B2, GAB1, MTRNR2L11, STARD9, TET1, ZNF347, ZNF100, LYRM7, FAR2P2, MAB21L3, ADRB3, MBNL3, RP11-415I12.2,
SYN3, RP11-504P24.3, UGT1A7, TMEM168, MBD5, C4orf36, DPH6, CCDC125, RP11-33B1.1, GFRA1, CADM2, CORIN, PGM5P2, DNM3, FIGN, NEURL1B, PUS7L, ABCA6, AC006461.2, MTND1P19, LHFPL5, CA5B, RBMS3, PDS5B, LINC02898,
PBX1, RP11-455G16.1, TGFBR3, AGT, PTEN, PHC3, TSHZ2, CREB5, RP11-351O1.3, CASD1, CFAP54, UNC5C, MLYCD, LNPEP, ZNF37BP, STK33, MAGI2, SCAI, RP11-226E21.4, MPPED2, ZNF431, SETBP1, ASPA, CCDC144BP, LRRC25,
MTCYBP32, RP1-27C22.1, PTPRG, HLA-DQA1, BAZ2B, UTS2B, MYORG, TMOD2, CDR1, SLC35A3, RP4-809F4.1, IGFL4, BCO2, GS1-165B14.2, CSRNP3, DPY19L2P2, STEAP4, RP11-153M7.3, ZNF8, SLMAP, CDKL5, CSMD3, MKLN1, GARNL3, CC2D2B
